# filopodium

Organism: Macaca mulatta
Source: Gene Ontology annotations
Aspect: cellular component
Evidence codes: IBA biological aspect of ancestor; IEA electronic annotation; ISS sequence or structural similarity

Thin, stiff, actin-based protrusion extended by the leading edge of a motile cell such as a crawling fibroblast or amoeba, or an axonal or dendritic growth cone, or a dendritic shaft.

Genes annotated directly (9):
- ACTA2 (actin alpha 2, smooth muscle): located in, ISS (part of mesenchymal stem cell)
- ACTC1 (actin alpha cardiac muscle 1): located in, ISS (part of mesenchymal stem cell)
- ACTG2 (actin gamma 2, smooth muscle): located in, ISS (part of mesenchymal stem cell)
- CXADR (CXADR Ig-like cell adhesion molecule): located in, ISS
- FSCN3 (fascin actin-bundling protein 3): is active in, IBA
- MYO1B (myosin IB): located in, ISS
- PPP1R9A (protein phosphatase 1 regulatory subunit 9A): is active in, IBA
- SAMD14 (sterile alpha motif domain containing 14): is active in, IBA
- SCIMP (SLP adaptor and CSK interacting membrane protein): colocalizes with, IEA

Genes annotated directly: located in, IEA (45):
- ABI1 (abl interactor 1)
- ABI2 (abl interactor 2)
- ACP3 (acid phosphatase 3)
- ACTN2 (actinin alpha 2)
- ADGRA2 (adhesion G protein-coupled receptor A2)
- BAIAP2 (BAR/IMD domain containing adaptor protein 2)
- CD302 (CD302 molecule)
- CDC42 (cell division cycle 42)
- CDK5 (cyclin dependent kinase 5)
- DAG1 (dystroglycan 1)
- DMD (dystrophin)
- DNALI1 (dynein axonemal light intermediate chain 1)
- DYNC1H1 (dynein cytoplasmic 1 heavy chain 1)
- DYNC2I2 (dynein 2 intermediate chain 2)
- ENAH (ENAH actin regulator)
- FARP1 (FERM, ARH/RhoGEF and pleckstrin domain protein 1)
- IGF2BP1 (insulin like growth factor 2 mRNA binding protein 1)
- INPPL1 (inositol polyphosphate phosphatase like 1)
- IQGAP2 (IQ motif containing GTPase activating protein 2)
- ITGB1 (integrin subunit beta 1)
- ITGB3 (integrin subunit beta 3)
- KITLG (KIT ligand)
- LCP1 (lymphocyte cytosolic protein 1)
- LY75 (lymphocyte antigen 75)
- MTM1 (myotubularin 1)
- MYO1G (myosin IG)
- MYO3A (myosin IIIA)
- MYO6 (myosin VI)
- NGDN (neuroguidin)
- NHERF1 (NHERF family PDZ scaffold protein 1)
- PODXL (podocalyxin like)
- RAPGEF3 (Rap guanine nucleotide exchange factor 3)
- RIPOR2 (RHO family interacting cell polarization regulator 2)
- SHTN1 (shootin 1)
- SPATA13 (spermatogenesis associated 13)
- TENM2 (teneurin transmembrane protein 2)
- TLR9 (toll like receptor 9)
- TM4SF19 (transmembrane 4 L six family member 19)
- TUBB3 (tubulin beta 3 class III)
- TWF1 (twinfilin actin binding protein 1)
- UNC5C (unc-5 netrin receptor C)
- UTRN (utrophin)
- VASP (vasodilator stimulated phosphoprotein)
- VCAM1 (vascular cell adhesion molecule 1)
- VIL1 (villin 1)

Genes annotated directly: located in, IEA | is active in, IBA (5):
EZR FSCN1 GPM6A NF2 PALM

Genes annotated directly: is active in, IBA | located in, IEA (5):
MYO10, MSN, RDX, ERMN, PPP1R9B

Further genes annotated to more specific terms (21):
- ABITRAM (actin binding transcription modulator)
- ANTXR1 (ANTXR cell adhesion molecule 1)
- AP2A1 (adaptor related protein complex 2 subunit alpha 1)
- ARF6 (ADP ribosylation factor 6)
- CIB1 (calcium and integrin binding 1)
- EPHB1 (EPH receptor B1)
- FMR1 (Fragile X messenger ribonucleoprotein 1)
- FZD3 (frizzled class receptor 3)
- FZD9 (frizzled class receptor 9)
- GAP43 (growth associated protein 43)
- ITGA3 (integrin subunit alpha 3)
- ITGAV (integrin subunit alpha V)
- MORN4 (MORN repeat containing 4)
- MYO3B (myosin IIIB)
- MYO5A (myosin VA)
- OSBPL3 (oxysterol binding protein like 3)
- PDPN (podoplanin)
- SYNE2 (spectrin repeat containing nuclear envelope protein 2)
- TBC1D10C (TBC1 domain family member 10C)
- TTYH1 (tweety family member 1)
- UBE2K (ubiquitin conjugating enzyme E2 K)

Identifier: GO:0030175
Parent terms: is a actin-based cell projection
Child terms with annotated genes: filopodium membrane (16); filopodium tip (17)
